Relations of Homo sapiens NDUFA4L2 in curated interaction databases, through Pathway Commons

NDUFA4L2 interacts with ACTBL2 (IntAct/BioGRID) [PMID 28514442, 33961781]; ACTC1 (IntAct/BioGRID) [PMID 28514442]; ANXA9 (IntAct/BioGRID/HPRD) [PMID 16169070]; C6orf62 (IntAct/HPRD) [PMID 16169070]; COMMD8 (IntAct/HPRD) [PMID 16169070]; DYNLL1 (IntAct/BioGRID/HPRD) [PMID 16169070]; EIF3C (IntAct/HPRD) [PMID 16169070]; ERG28 (IntAct/BioGRID/HPRD) [PMID 16169070]; HSP90AA4P (IntAct) [PMID 28514442]; KAT5 (IntAct/BioGRID/HPRD) [PMID 16169070]; KCNA4 (IntAct/BioGRID/HPRD) [PMID 16169070]; LUC7L2 (IntAct/BioGRID/HPRD) [PMID 16169070]; NUFIP2 (IntAct/BioGRID) [PMID 21653829]; PHKA1 (BioGRID) [PMID 28514442, 33961781]; POTEI (IntAct/BioGRID) [PMID 28514442, 33961781]; PRKN (IntAct/BioGRID/HPRD) [PMID 16169070]; QTRT1 (IntAct/BioGRID/HPRD) [PMID 16169070]; SLC35F6 (IntAct/BioGRID/HPRD) [PMID 16169070]; SUMO2 (IntAct) [PMID 16169070]; UBR1 (IntAct/BioGRID/HPRD) [PMID 16169070].